# basal RNA polymerase II transcription machinery binding (GO:0001099)

Organism: Saccharomyces cerevisiae
Source: YeastEnrichr library GO Molecular Function 2018
Set type: genes annotated to a Gene Ontology molecular function

Genes (16):
CDC28, CDC73, CTR9, DST1, ELF1, ELP4, ESS1, NPL3, PAF1, PCF11, RTT103, SPT4, SPT5, SUA7, TFA1, TFA2
